GO term: cyclin B1-CDK1 complex
Species: Mus musculus
Database: Gene Ontology annotations
Description: A protein complex consisting of cyclin B1 and cyclin-dependent kinase 1 (CDK1). Cyclins are characterized by periodicity in protein abundance throughout the cell cycle. Cyclin-dependent kinases represent a family of serine/threonine protein kinases that become active upon binding to a cyclin regulatory partner.
Identifier: GO:0097125
Parent terms: is a cyclin-dependent protein kinase holoenzyme complex
Aspect: cellular component
Evidence codes: IBA biological aspect of ancestor; IEA electronic annotation; ISO sequence orthology

Genes annotated directly (2):
- Ccnb1 (cyclin B1): part of, IBA; IEA; ISO
- Cdk1 (cyclin dependent kinase 1): part of, IEA; ISO
